# Tissue resident memory CD4+ T cell, Airway

Organism: Homo sapiens
Source: CellMarker 2.0
Tissue: Airway
Condition: normal

Marker genes (4):
- CD4 (CD4 molecule): experiment (PMID 33765436)
- CD69 (CD69 molecule): experiment (PMID 33765436)
- FAS (Fas cell surface death receptor): reported as CD95; experiment (PMID 33765436)
- IL2RA (interleukin 2 receptor subunit alpha): reported as CD25; experiment (PMID 33765436)

Papers: Longitudinal profiling of respiratory and systemic immune responses reveals myeloid cell-driven lung inflammation in severe COVID-19. Immunity 2021 (PMID 33765436)
